Phenotype: increased level of amino acid metabolism gene mRNA during vegetative growth
Species: Schizosaccharomyces pombe
Database: PomBase single-locus phenotype annotations
Description: A cell phenotype observed in the vegetative growth phase of the life cycle in which the amount of one or more amino acid metabolism RNAs measured in a cell is higher than normal (i.e. higher than observed in wild-type cells). Amino acid metabolism RNAs are transcribed from genes whose products are involved in metabolism of one or more amino acids.
Identifier: FYPO:0002743
Synonyms: increased level of amino acid metabolism gene RNA during vegetative growth; increased level of amino acid metabolism gene transcripts during vegetative growth
Parent terms: is a increased RNA level during vegetative growth
Child terms with annotated genes: increased level of amino acid catabolism gene mRNA during vegetative growth (2); increased level of amino acid biosynthesis gene mRNA during vegetative growth (2)

Genes whose perturbation gives this phenotype (3):
- eca39 (branched chain amino acid aminotransferase Eca39): eca39delta (deletion, transcript expression level) PMID:22992726
- tsc1 (Rheb GAP, hamartin Tsc1): tsc1delta (deletion, transcript expression level) PMID:14718525
- tsc2 (Rheb GAP, tuberin Tsc2): tsc2delta (deletion, transcript expression level) PMID:14718525

Further genes annotated to more specific terms (4):
- fil1 (zf-GATA type transcription factor)
- hst4 (histone deacetylase, Sirtuin family, NAD-dependent Hst4)
- toe2 (protein toe2)
- toe3 (transcription factor)
